Organism: Homo sapiens
Source: Harmonizome dataset TargetScan Predicted Conserved microRNA Targets
Set type: microRNA
Association: target gene-microRNA associations predicted using conserved miRNA seed sequences
Measurement: association by computational motif search

Genes (480):
SRF, ZDHHC23, PKIG, KCNA5, GALNT11, COL5A1, L1CAM, IREB2, PHB2, FOXC1, SYN3, TNPO3, AMN1, SNED1, CHML, CAMKK1, ZNF70, TPM4, DLGAP3, VPS37D, SLC4A9, NMNAT3, THBS3, RNF2, IPPK,
SEZ6, MBD1, PRMT3, PYROXD2, PTP4A1, KLHDC7A, SIRPA, PRSS36, PAPPA, BLTP3A, SF3B1, NUS1, LINC02860, GDNF, KBTBD2, MTUS2, SAA2-SAA4, SAA4, H1-0, KIAA2013, CEP250, ULK2, TGFBR2, SPTLC1, SPR,
STK4, RPP14, MYORG, MED19, GJB4, HOXB5, OTULINL, ANKRD24, PRDX2, TMEM81, CTSA, FKBP7, PABIR1, PRKRIP1, ITGA10, ANKRD13A, ERF, DUSP18, ANKRD54, XKRX, CYB5R5, AQP6, MBOAT2, TRPV1, ZFYVE26,
ZNF24, HMG20A, RTN3, BACE1, TOB2, KIF19, DRG2, KCTD20, COPZ1, GEMIN7, CLPB, ERN1, LASP1, SIKE1, C19orf81, TFE3, NOL3, ZMYM3, ATN1, EMP1, LRRC38, CHPF2, FBXW4, QSER1, SLC8A3,
ISX, PFAS, TMEM26, ERBB3, EPHB3, PPP1R16B, STAC, NPTX1, MYO18A, B3GNT9, CD244, BEND3, PAK6-AS1, CISH, ERLIN1, SLC8A1, CNPY3, PHLDB2, EFCC1, BTF3L4, CNOT3, IMPDH1, URGCP, TNFAIP2, RCVRN,
DIS3L2, OTX1, HS6ST1, NCALD, SETD6, ATP11C, KLF14, FAIM2, MAP3K9, SIAH3, ALPL, ETV6, AKIRIN2, FUT1, MALT1, ARRDC2, HYCC2, SCNN1D, GADD45G, SMCHD1, CLIP3, ARHGEF26, KHDRBS1, SV2B, LOC100533997,
SMIM3, DENND2B, MAGEA5P, TIRAP, DUSP8, ELAC2, PAX7, TGFBR1, DCAF8, SPRED1, SLC2A14, SNPH, STK16, ATXN7L3, RABGAP1, BCL9, CELSR2, AGK, CNTNAP1, MTOR, CEP44, PI4KB, PTCD1, XYLT2, PSENEN,
ZNF713, TTBK1, PPP2R2C, LDLRAP1, ATP5MF-PTCD1, SCN4A, TP53, CACNB1, EGFR, PRIMA1, USP4, ELMO2, MAP3K14, ITPR2, MTF1, SLC2A3, RBBP5, KIAA0930, OPN4, ASIC2, ZNF740, TM6SF2, BMERB1, ETS1, NRF1,
C11ORF48, RBM14, SH3BP2, SEC24C, GPAT4, SAMD12, USF1, TMEM253, KPNA6, EZH1, BTRC, LRP4, IPO7, PLXNA4, UQCC1, PPP1R17, TACC1, ITGA5, COL22A1, LMLN, RCAN2, EFNB1, MAFF, FXYD6, ABLIM1,
PLPBP, KIF1A, DGKB, CXCR5, NFASC, RHOF, SPTLC2, COXFA4, NDEL1, OXSR1, KDR, DHRS3, SEMA3D, PIK3R1, HEG1, AMIGO1, RGS6, WNT5A, KDM5C, LINC03042, TTLL6, HNRNPA3, ALX4, RHOC, SLC16A2,
RNF170, WDTC1, AIFM3, LOC100506422, HMGN2, NFYA, RNASEH2C, HK3, LRRTM4, UBE4A, RRAGD, SMURF1, TTLL4, TMEM95, DCUN1D3, AK4, SNN, DLX4, PCDH12, SYT2, C2orf68, NMT1, SOX10, B3GAT3, TBL1XR1,
PRKCH, SLC9A1, SYNGR1, CCNQ, CNPY2, SMARCD1, SYT7, ARRB1, PRCP, RAB5B, TMEM127, TSPAN18, RAB11FIP4, SMG1, PRR29, HSF5, CD300E, CHST11, UBFD1, ZNF704, LPCAT3, FERRY3, DIP2B, MMP24, UBN2,
RALGAPA2, SIGLEC1, C6orf120, CBX3, ZNF609, PIP4K2B, TCF7, GABRE, PLA2G12A, CSRNP1, NT5DC3, RBFOX3, NFIA, EXTL3, HNRNPC, CNN1, TMEM35A, TRIP10, LMOD1, FBRS, PGK1, CSDC2, GMFB, RAC3, ATG9A,
PEG10, KSR2, C2CD2L, TEAD3, CNTFR, ST7L, DUOX2, IPO9, DEXI, NF2, CUX1, ARHGEF17, GSE1, PDS5A, CARM1, SLC23A2, ZNF512B, IGFBP5, KCNE4, RAD9A, SPATS2, ZEB2, SLC6A17, CALR, TCF19,
ALPK3, KLHL6, GSK3B, MYO1C, PTGDR, CBX5, ANK1, LIMK2, TBC1D13, ELAVL2, FBXO24, SCARF2, SPTBN2, TIA1, ZMAT3, DLGAP2, COL4A6, SMARCC2, SPRY4, RNF40, BCL9L, FBXO21, ZKSCAN1, THBD, MYBPHL,
ZNRF1, PPP6R1, LINC03040, FBXO41, CELF3, SLC7A6, ATP1A3, TBC1D22B, CHRM1, ZNF385A, TENM4, NFATC2IP, RAB3B, ACVRL1, CTNS, FBXL16, NALF2, SUSD6, CYB561, PPP1R12C, TRPV4, ITPKB, PMEPA1, DENND5B, LRCH4,
AQP2, NCDN, ATG13, CRISPLD1, ZNF362, TRIM62, ARSA, ELL2, TAOK1, FREM2, FAT3, CALCR, DAGLA, SLC7A2, SMG5, NDST1, STN1, MVK, EXTL1, RLIM, CCNT2, AQP4, GRK2, DDHD1, PLEKHM3,
YIF1B, PTCD3, HIP1, SOBP, RBSN, TVP23A, CTDSP2, CALM3, FAM131B, VAPB, DCTN5, ESS2, EPB41L5, FOSL2, LINC03122, HIC2, SF3A1, MEF2D, PAPOLG, PTPRT, TLCD5, WDR82, ATG7, AMOTL2, PPARGC1B,
CASK, FAM53C, PEG3, MBTD1, MEX3A, SMAD2, LRRC15, NOTCH2NLA, TSHZ2, NUMBL, SDC3, STAT5B, CPLX2, EAF1, CYB561D1, SRSF1, CMKLR1, SSH2, SLC38A12, COL4A4, DCX, SDK1, RIMS3, RNF41, SRRM4,
BCL2L11, HIF1AN, ADGRL1, RND2, KLF13

Set: hsa-miR-1343
Link: http://www.targetscan.org/cgi-bin/targetscan/vert_70/targetscan.cgi?mirg=hsa-miR-1343
